# hyaline fibromatosis syndrome

Organism: Xenopus laevis
Source: Alliance of Genome Resources disease annotations
Evidence codes: IEA electronic annotation

A connective tissue disease characterized by abnormal growth of hyalinized fibrous tissue especially around the subcutaneous regions on the scalp, ears, neck, face, hands, and feet, gingival hypertrophy, joint contractures, and osteolytic bone lesions that has material basis in homozygous or compound heterozygous mutation in the ANTXR2 gene on chromosome 4q21.21.

Associated genes (2):
- antxr2.L (ANTXR cell adhesion molecule 2 L homeolog): implicated via orthology, IEA based on ANTXR2 (Hsa)
- antxr2.S (ANTXR cell adhesion molecule 2 S homeolog): implicated via orthology, IEA based on ANTXR2 (Hsa)

Identifier: DOID:0111669
Synonyms: ANTXR2-RELATED CONDITION; Fibromatosis Hyalinica Multiplex Juvenilis; Fibromatosis Juvenile Hyaline; HFS; hyaline fibromatosis syndromes; infantile systemic hyalinoses
Parent terms: is a autosomal recessive disease; is a connective tissue disease; is a Genetic Skin Diseases
